Organism: Drosophila melanogaster
Source: FlyEnrichr library GO Biological Process GeneRIF Predicted zscore
Set type: genes predicted for the term from their co-expression with genes already linked to it

Genes (90):
CRMP, elav, hiw, trio, TBPH, Syn, unc-5, unc-13, Wnt5, Khc-73, ec, na, Piezo, Fas3, zfh2, Ser, bchs, Rbp, Syx1A, rn, TfAP-2, Lar, rg, tara, sli,
uif, Hs3st-B, robo3, sd, stan, AGO1, Dscam2, shakB, CASK, Ten-a, unc80, Toll-7, Ten-m, Cadps, ds, wnd, emc, Snoo, ths, ct, brp, Dys, Sema2b, Pvf3, Mmp2,
hth, heph, Asx, Vav, Hr3, Nrx-IV, Syt1, Sema1a, Nrx-1, NaCP60E, hbs, Cirl, sdt, robo1, Sh, Fife, fred, GluClalpha, pan, Dll, Eip75B, sns, DopEcR, fz2, alpha-Spec,
unc79, qvr, Dab, Cad96Ca, pyd, lap, Nmdar1, Sik2, EndoA, RhoGAP100F, beta-Spec, EcR, gogo, CadN, mle

Gene set: dendrite self-avoidance (GO:0070593)
